Disease: congenital disorder of glycosylation In
Species: Mus musculus
Database: Alliance of Genome Resources disease annotations
Description: A congenital disorder of glycosylation I that is characterized by poorly coordinated suck resulting in difficulty feeding and failure to thrive, myoclonic jerks with hypotonia and brisk reflexes progressing to a seizure disorder, roving eyes, developmental delay, poor to absent visual contact, and sensorineural hearing loss and has material basis in homozygous or compound heterozygous mutation in the RFT1 gene on chromosome 3p21.
Identifier: DOID:0080566
Synonyms: CDG1N; CDG In; CDGIn; congenital disorder of glycosylation 1n; congenital disorder of glycosylation, type 1N; congenital disorder of glycosylation, type In
Parent terms: is a congenital disorder of glycosylation type I; is a autosomal recessive disease
Evidence codes: IEA electronic annotation

Associated genes (1):
- Rft1 (RFT1 homolog): implicated via orthology, IEA based on RFT1 (Hsa)
